PMC3874163 F8
Homo sapiens, Enrichr library PFOCR Pathways 2023

Study: PMC3874163
Set type: genes read from a pathway figure of a published paper
Resource: https://pfocr.wikipathways.org/

Genes (15):
IFI209, IFI205, IFI203, IFI214, IRF3, IFI206, IFI203-PS, MAVS, IFI213, IFI208, IFI207, IFI204, TBK1, IFI211, MNDAL
